Organism: Dictyostelium discoideum
Source: Gene Ontology annotations
Aspect: cellular component
Evidence codes: IBA biological aspect of ancestor

Genes annotated directly (1):
- ube2v (hypothetical protein): part of, IBA

Further genes annotated to more specific terms (2):
bre1, rad6

GO term: ubiquitin conjugating enzyme complex
Any complex that possesses ubiquitin conjugating enzyme activity.
Identifier: GO:0031371
Parent terms: is a intracellular protein-containing complex; is a transferase complex
Child terms with annotated genes: HULC complex (2)
